# somatodendritic compartment (GO:0036477)

Organism: Homo sapiens
Source: miEAA, GO Annotations indirect mature

microRNAs (188):
hsa-miR-101-3p, hsa-miR-106a-5p, hsa-miR-106b-5p, hsa-miR-1236-3p, hsa-miR-128-1-5p, hsa-miR-128-2-5p, hsa-miR-1297, hsa-miR-130a-3p, hsa-miR-130a-5p, hsa-miR-130b-3p, hsa-miR-132-3p, hsa-miR-150-5p, hsa-miR-151a-3p, hsa-miR-154-3p, hsa-miR-16-5p, hsa-miR-17-3p, hsa-miR-17-5p, hsa-miR-1827, hsa-miR-183-5p, hsa-miR-186-3p, hsa-miR-18a-5p, hsa-miR-1915-3p, hsa-miR-1915-5p, hsa-miR-193b-3p, hsa-miR-20a-5p,
hsa-miR-20b-5p, hsa-miR-214-5p, hsa-miR-217-5p, hsa-miR-22-3p, hsa-miR-222-3p, hsa-miR-2276-3p, hsa-miR-23a-3p, hsa-miR-23b-3p, hsa-miR-23c, hsa-miR-24-3p, hsa-miR-25-3p, hsa-miR-25-5p, hsa-miR-2682-3p, hsa-miR-26a-5p, hsa-miR-26b-5p, hsa-miR-27a-3p, hsa-miR-27b-3p, hsa-miR-2861, hsa-miR-298, hsa-miR-302a-3p, hsa-miR-302b-3p, hsa-miR-302c-3p, hsa-miR-302d-3p, hsa-miR-302e, hsa-miR-30a-5p,
hsa-miR-30d-5p, hsa-miR-3116, hsa-miR-3130-3p, hsa-miR-3148, hsa-miR-3157-3p, hsa-miR-3178, hsa-miR-32-5p, hsa-miR-33a-5p, hsa-miR-340-3p, hsa-miR-34a-5p, hsa-miR-34c-5p, hsa-miR-3617-5p, hsa-miR-363-3p, hsa-miR-367-3p, hsa-miR-3677-5p, hsa-miR-3688-3p, hsa-miR-372-3p, hsa-miR-373-3p, hsa-miR-377-5p, hsa-miR-380-3p, hsa-miR-3918, hsa-miR-3926, hsa-miR-3929, hsa-miR-411-5p, hsa-miR-4252,
hsa-miR-4282, hsa-miR-4284, hsa-miR-4310, hsa-miR-4312, hsa-miR-4463, hsa-miR-4465, hsa-miR-4466, hsa-miR-4478, hsa-miR-4499, hsa-miR-4505, hsa-miR-451a, hsa-miR-4527, hsa-miR-455-3p, hsa-miR-4685-5p, hsa-miR-4711-5p, hsa-miR-4719, hsa-miR-4722-5p, hsa-miR-4731-5p, hsa-miR-4760-3p, hsa-miR-4763-5p, hsa-miR-4772-3p, hsa-miR-4787-5p, hsa-miR-4793-5p, hsa-miR-4796-3p, hsa-miR-485-5p,
hsa-miR-487a-3p, hsa-miR-495-3p, hsa-miR-5089-5p, hsa-miR-510-3p, hsa-miR-512-3p, hsa-miR-513a-5p, hsa-miR-5186, hsa-miR-518a-5p, hsa-miR-519a-3p, hsa-miR-519b-3p, hsa-miR-519c-3p, hsa-miR-519d-3p, hsa-miR-520a-3p, hsa-miR-520b-3p, hsa-miR-520c-3p, hsa-miR-520d-3p, hsa-miR-520e-3p, hsa-miR-520g-3p, hsa-miR-520h, hsa-miR-526b-3p, hsa-miR-527, hsa-miR-548ae-3p, hsa-miR-548ah-3p, hsa-miR-548aj-3p, hsa-miR-548am-3p,
hsa-miR-548aq-3p, hsa-miR-548j-3p, hsa-miR-548q, hsa-miR-548s, hsa-miR-548x-3p, hsa-miR-5588-3p, hsa-miR-5589-5p, hsa-miR-562, hsa-miR-5684, hsa-miR-5688, hsa-miR-5690, hsa-miR-5697, hsa-miR-5787, hsa-miR-6077, hsa-miR-6086, hsa-miR-6124, hsa-miR-618, hsa-miR-619-5p, hsa-miR-641, hsa-miR-6499-3p, hsa-miR-6499-5p, hsa-miR-6503-5p, hsa-miR-6506-5p, hsa-miR-6514-3p, hsa-miR-6515-3p,
hsa-miR-6516-5p, hsa-miR-658, hsa-miR-661, hsa-miR-665, hsa-miR-6741-5p, hsa-miR-6746-5p, hsa-miR-675-5p, hsa-miR-6764-5p, hsa-miR-6771-5p, hsa-miR-6778-3p, hsa-miR-6781-3p, hsa-miR-6781-5p, hsa-miR-6807-3p, hsa-miR-6807-5p, hsa-miR-6808-5p, hsa-miR-6811-3p, hsa-miR-6825-5p, hsa-miR-6827-3p, hsa-miR-6837-5p, hsa-miR-6847-3p, hsa-miR-6884-5p, hsa-miR-6886-3p, hsa-miR-6893-5p, hsa-miR-6894-3p, hsa-miR-7-5p,
hsa-miR-7112-3p, hsa-miR-7157-5p, hsa-miR-7977, hsa-miR-8063, hsa-miR-8064, hsa-miR-874-3p, hsa-miR-9-5p, hsa-miR-92a-3p, hsa-miR-92b-3p, hsa-miR-93-5p, hsa-miR-938, hsa-miR-939-3p, hsa-miR-940
